Organism: Homo sapiens
Source: miEAA, miRWalk GO mature

microRNAs (70):
- hsa-miR-17-5p
- hsa-miR-215-5p
- hsa-miR-10a-5p
- hsa-miR-92b-3p
- hsa-miR-106b-5p
- hsa-miR-130b-3p
- hsa-miR-26b-5p
- hsa-miR-100-5p
- hsa-miR-185-5p
- hsa-let-7f-5p
- hsa-miR-140-3p
- hsa-miR-93-5p
- hsa-miR-218-5p
- hsa-miR-760
- hsa-miR-324-5p
- hsa-miR-877-3p
- hsa-miR-149-5p
- hsa-miR-101-3p
- hsa-miR-192-5p
- hsa-miR-15b-5p
- hsa-miR-124-3p
- hsa-miR-296-3p
- hsa-miR-186-5p
- hsa-miR-93-3p
- hsa-miR-424-5p
- hsa-miR-26a-5p
- hsa-miR-324-3p
- hsa-miR-361-5p
- hsa-miR-155-5p
- hsa-miR-378a-5p
- hsa-miR-331-3p
- hsa-miR-92a-3p
- hsa-miR-197-3p
- hsa-miR-423-5p
- hsa-miR-484
- hsa-miR-221-3p
- hsa-miR-1226-3p
- hsa-let-7c-5p
- hsa-miR-29a-3p
- hsa-miR-421
- hsa-miR-99a-5p
- hsa-miR-98-5p
- hsa-miR-222-3p
- hsa-miR-21-5p
- hsa-miR-30a-5p
- hsa-miR-34a-5p
- hsa-let-7b-5p
- hsa-miR-339-5p
- hsa-let-7a-5p
- hsa-miR-766-3p
- hsa-miR-652-3p
- hsa-miR-183-5p
- hsa-miR-342-3p
- hsa-miR-320a-3p
- hsa-miR-1-3p
- hsa-miR-505-5p
- hsa-miR-23b-3p
- hsa-miR-193b-3p
- hsa-miR-24-3p
- hsa-miR-744-5p
- hsa-let-7e-5p
- hsa-miR-191-5p
- hsa-miR-19b-3p
- hsa-miR-16-5p
- hsa-miR-196b-5p
- hsa-miR-615-3p
- hsa-miR-365a-3p
- hsa-miR-9-5p
- hsa-miR-503-5p
- hsa-miR-30d-5p

microRNA set: GO0006418 trna aminoacylation for protein translation
